# glucose 6-phosphate metabolic process

Organism: Aspergillus nidulans FGSC A4
Source: Gene Ontology annotations
Aspect: biological process
Evidence codes: IBA biological aspect of ancestor; IEA electronic annotation

The chemical reactions and pathways involving glucose 6-phosphate, a monophosphorylated derivative of glucose with the phosphate group attached to C-6.

Genes annotated directly (1):
- ANIA_06037 (glucose-6-phosphate isomerase): involved in, IBA; IEA

Genes annotated directly: involved in, IBA (4):
ANIA_02180, hxkA, ANIA_04255, ANIA_02638

Further genes annotated to more specific terms (15):
- ANIA_00240 (sedoheptulose-7-phosphate:D-glyceraldehyde-3-phosphate transaldolase TAL1)
- ANIA_06113 (uncharacterized protein)
- gsdA
- ANIA_03641 (gluconokinase gukA)
- ANIA_08792 (uncharacterized protein)
- ANIA_09443 (uncharacterized protein)
- tktA (transketolase TKL1)
- creA (transcription factor creA)
- ANIA_08935 (transketolase family protein)
- ANIA_02440 (ribose-5-phosphate isomerase RKI1)
- ANIA_08551 (transketolase family protein)
- AN10233
- ANIA_03954 (NADP(+)-dependent, decarboxylating phosphogluconate dehydrogenase)
- ANIA_00285 (6-phosphogluconolactonase)
- ANIA_07588 (ribulose-phosphate 3-epimerase RPE1)

Identifier: GO:0051156
Synonyms: glucose 6-phosphate metabolism
Parent terms: is a organophosphate metabolic process; is a carbohydrate derivative metabolic process
Child terms with annotated genes: pentose-phosphate shunt (15)
